Relations of Homo sapiens FUT8 in curated interaction databases, through Pathway Commons

FUT8 interacts with ACIN1 (BioGRID) [PMID 22939629]; ADAM15 (BioGRID) [PMID 33961781]; ADCY9 (BioGRID) [PMID 33961781]; ADGRE5 (BioGRID) [PMID 33961781]; B3GALNT1 (IntAct/BioGRID) [PMID 26186194, 28514442, 33961781]; BSCL2 (BioGRID) [PMID 33961781]; C5AR1 (BioGRID) [PMID 33961781]; CACNA2D2 (BioGRID) [PMID 33961781]; CACNG7 (BioGRID) [PMID 33961781]; CCL3 (BioGRID) [PMID 33961781]; CCR6 (BioGRID) [PMID 33961781]; CD200R1 (BioGRID) [PMID 26186194, 33961781]; CEACAM21 (IntAct/BioGRID) [PMID 26186194, 28514442, 33961781]; CELSR1 (BioGRID) [PMID 33961781]; CHRNA4 (BioGRID) [PMID 33961781]; CHRNA9 (BioGRID) [PMID 26186194]; CHRNB2 (BioGRID) [PMID 33961781]; CHST5 (BioGRID) [PMID 33961781]; CHST8 (BioGRID) [PMID 33961781]; CLEC12B (BioGRID) [PMID 33961781]; CRELD2 (BioGRID) [PMID 33961781]; CRLF2 (BioGRID) [PMID 33961781]; CSGALNACT2 (IntAct/BioGRID) [PMID 28514442]; CTLA4 (BioGRID) [PMID 33961781]; DHX15 (BioGRID) [PMID 22939629].
FUT8 interacts with DKKL1 (BioGRID) [PMID 33961781]; DNAJC3 (BioGRID) [PMID 33961781]; ECE1 (BioGRID) [PMID 33961781]; ERGIC2 (BioGRID) [PMID 33961781]; ESR1 (IntAct/BioGRID) [PMID 31527615]; ESR2 (BioGRID) [PMID 29509190]; FAM174A (BioGRID) [PMID 33961781]; FBXO7 (BioGRID) [PMID 27503909]; FGL2 (IntAct/BioGRID) [PMID 26186194, 28514442, 33961781]; GABRD (IntAct/BioGRID) [PMID 28514442, 33961781]; GJB6 (BioGRID) [PMID 33961781]; H2BC18 (IntAct/BioGRID) [PMID 30021884]; HPN (BioGRID) [PMID 33961781]; HSPA5 (BioGRID) [PMID 33961781]; HTR1B (BioGRID) [PMID 33961781]; HTR3A (IntAct/BioGRID) [PMID 28514442]; HTR3C (BioGRID) [PMID 26186194]; ICAM2 (BioGRID) [PMID 33961781]; ICAM3 (IntAct/BioGRID) [PMID 28514442]; IFNGR2 (BioGRID) [PMID 33961781]; ITGAV (IntAct/BioGRID) [PMID 28514442, 33961781]; KCNE3 (BioGRID) [PMID 33961781]; KCNK18 (BioGRID) [PMID 33961781]; KDSR (BioGRID) [PMID 33961781]; KRTCAP3 (BioGRID) [PMID 33961781].
FUT8 interacts with LMBR1L (BioGRID) [PMID 31073040]; LPAR2 (BioGRID) [PMID 33961781]; MAN2A1 (IntAct/BioGRID) [PMID 28514442, 33961781]; MAN2A2 (IntAct/BioGRID) [PMID 28514442, 33961781]; MCOLN2 (BioGRID) [PMID 33961781]; MFAP4 (BioGRID) [PMID 33961781]; MGAT1 (IntAct/BioGRID) [PMID 28514442, 33961781]; MPPE1 (IntAct/BioGRID) [PMID 28514442, 33961781]; NIPAL1 (BioGRID) [PMID 33961781]; NOMO1 (BioGRID) [PMID 33961781]; NPTX1 (BioGRID) [PMID 33961781]; NRSN1 (BioGRID) [PMID 33961781]; OLFM4 (BioGRID) [PMID 26186194]; OS9 (BioGRID) [PMID 33961781]; PBXIP1 (BioGRID) [PMID 33961781]; PCDHA8 (BioGRID) [PMID 33961781]; PDCD1LG2 (BioGRID) [PMID 33961781]; PDE2A (BioGRID) [PMID 33087821]; PDGFRA (BioGRID) [PMID 33961781]; PIK3CA (IntAct) [PMID 34591642]; PLTP (IntAct/BioGRID) [PMID 28514442]; PLVAP (IntAct/BioGRID) [PMID 26186194, 28514442, 33961781]; PRG2 (BioGRID) [PMID 33961781]; PTGFRN (BioGRID) [PMID 33961781]; PTPRU (BioGRID) [PMID 28675297].
FUT8 interacts with RAMP3 (BioGRID) [PMID 33961781]; RELL2 (BioGRID) [PMID 33961781]; RNF4 (BioGRID) [PMID 29180619]; RPL27 (BioGRID) [PMID 22939629]; RYBP (IntAct) [PMID 34316702]; S1PR4 (BioGRID) [PMID 33961781]; SEC62 (BioGRID) [PMID 33961781]; SEL1L (BioGRID) [PMID 33961781]; SERINC2 (BioGRID) [PMID 33961781]; SIDT2 (BioGRID) [PMID 33961781]; SLC25A17 (BioGRID) [PMID 22939629]; SLC30A4 (BioGRID) [PMID 33961781]; SLC39A4 (IntAct/BioGRID) [PMID 26186194, 28514442, 33961781]; SLC9A6 (IntAct/BioGRID) [PMID 28514442, 33961781]; SMIM5 (BioGRID) [PMID 33961781]; SPPL2B (BioGRID) [PMID 33961781]; STS (IntAct/BioGRID) [PMID 28514442, 33961781]; STX18 (IntAct/BioGRID) [PMID 26186194, 28514442, 33961781]; STX8 (BioGRID) [PMID 33961781]; SYVN1 (BioGRID) [PMID 33961781]; TGOLN2 (BioGRID) [PMID 35696571]; TMEM106A (BioGRID) [PMID 33961781]; TMEM132A (BioGRID) [PMID 33961781]; TMEM258 (BioGRID) [PMID 26472760]; TMEM30B (IntAct/BioGRID) [PMID 28514442, 33961781].
FUT8 interacts with TMEM74 (BioGRID) [PMID 33961781]; TMPRSS13 (BioGRID) [PMID 33961781]; TMX3 (BioGRID) [PMID 33961781]; TNFSF18 (BioGRID) [PMID 33961781]; TRIM67 (BioGRID) [PMID 36215168]; TSPAN15 (BioGRID) [PMID 33961781]; TTC3 (IntAct) [PMID 35914814]; TTYH1 (BioGRID) [PMID 33961781]; UBE2J1 (BioGRID) [PMID 33961781]; WDTC1 (BioGRID) [PMID 33961781]; ZBTB10 (IntAct/BioGRID) [PMID 32296183].